Forkhead box protein O1A (FOXO1)
Therapeutic Target Database, literature-reported target

Gene: FOXO1
Synonyms: Forkhead in rhabdomyosarcoma; Forkhead box protein O1; FOXO1A; FKHR
Function: Transcription factor that is the main target of insulin signaling and regulates metabolic homeostasis in response to oxidative stress. Binds to the insulin response element (IRE) with consensus sequence 5'-TT[G/A]TTTTG-3' and the related Daf-16 family binding element (DBE) with consensus sequence 5'-TT[G/A]TTTAC-3'. Activity suppressed by insulin. Main regulator of redox balance and osteoblast numbers and controls bone mass. Orchestrates the endocrine function of the skeleton in regulating glucose metabolism. Acts synergistically with ATF4 to suppress osteocalcin/BGLAP activity, increasing glucose levels and triggering glucose intolerance and insulin insensitivity. Also suppresses the transcriptional activity of RUNX2, an upstream activator of osteocalcin/BGLAP. In hepatocytes, promotes gluconeogenesis by acting together with PPARGC1A and CEBPA to activate the expression of genes such as IGFBP1, G6PC and PCK1. Important regulator of cell death acting downstream of CDK1, PKB/AKT1 and STK4/MST1. Promotes neural cell death. Mediates insulin action on adipose tissue. Regulates the expression of adipogenic genes such as PPARG during preadipocyte differentiation and, adipocyte size and adipose tissue-specific gene expression in response to excessive calorie intake. Regulates the transcriptional activity of GADD45A and repair of nitric oxide-damaged DNA in beta-cells. Required for the autophagic cell death induction in response to starvation or oxidative stress in a transcription-independent manner. Mediates the function of MLIP in cardiomyocytes hypertrophy and cardiac remodeling (By similarity).

Drugs by highest clinical status
Investigative: AS-1708727 (modulator)
